PFOCR Pathway Figure Associations 2024
Organism: Homo sapiens
Source: Harmonizome
Sets of genes/proteins extracted from pathway figures in research publications using optical character recognition, updated for 2024

FOXH1, NODAL, PPM1A, RANBP3, SMAD2, SMAD4 (PMC2773646__F1; Nodal signaling pathway (Pathway Figure Optical Character Recognition, ))
GSK3B, MTOR, SHH, SMO, TSC1, TSC2 (PMC2745891__F6; Tuberous sclerosis complex suppression in cerebellar development and medulloblastoma: separate regulation of mTOR activity and p27Kip1 localization (Pathway Figure Optical Character Recognition, ))
GAA, LPA, LPP, PC, RHO, RHOA (PMC3233269__F9; G protein-coupled receptors (GPCR) trigger dissociation of GA and GBG heterotrimeric G proteins upon agonist stimulation (Pathway Figure Optical Character Recognition, ))
AIDA, ASL, GC, GDA, GMPS (PMC3056800__F7; Deep sequencing of the Camellia sinensis transcriptome revealed candidate genes for major metabolic pathways of tea-specific compounds (Pathway Figure Optical Character Recognition, ))
EGF, EGFR, HBEGF, PTEN, TGFA (PMC3227927__F1; Signaling pathways and effects of EGFR (Pathway Figure Optical Character Recognition, ))
ATR, HERPUD1, JUN (PMC3082642__F3; HBOT affects gene expression in the Nrf2 Pathway (Pathway Figure Optical Character Recognition, ))
MTOR, PDK1, PI3, RICTOR, SRC (PMC2831839__F9; A proposed mechanism of MNTX synergistic effects with temsirolimus on inhibition of VEGF-induced angiogenic events (Pathway Figure Optical Character Recognition, ))
BAD, BMF, CASP3, CASP9, DIABLO, SRC (PMC3139189__F3; Common pathway of anoikis induction (Pathway Figure Optical Character Recognition, ))
CNTF, EGF, EGFR, STAT3, TGFA (PMC3141289__F1; Signaling pathway leading to signal transducer and activator of transcription (STAT)-3 activation (see text for definitions of abbreviations) (Pathway Figure Optical Character Recognition, ))
GRB2, JAK2, SOCS3, STAT3, TSC1, TSC2 (PMC3085544__F1; Intracellular signaling by the leptin (LepRb - cyan) and insulin receptor (magenta) (Pathway Figure Optical Character Recognition, ))
BAD, BID, BIK, BMF, HRK (PMC2712786__F1; Pathways of extrinsic and intrinsic apoptosis, highlighting roles of Bcl-2 family members (Pathway Figure Optical Character Recognition, ))
CD36, CD47, FGF2, FYN, LPA, SRC (PMC2796182__F4; Regulation of nitric oxide signaling by thrombospondin-1: implications for anti-angiogenic therapies (Pathway Figure Optical Character Recognition, ))
FBXW7, RHEB, TSC1, TSC2 (PMC2920679__F1; Regulation of mammalian target of rapamycin (mTOR) signaling functions (Pathway Figure Optical Character Recognition, ))
CD40, LTBR, PTS, REL, RELB (PMC3189824__F2; Schematic model for the activation of NFKB signaling pathways (Pathway Figure Optical Character Recognition, ))
GPI, PALM, PC, PGP (PMC3132189__F4; Proposed lipid metabolic pathways in Giardia (Pathway Figure Optical Character Recognition, ))
PIGF, VEGFA, VEGFB, VEGFC (PMC2840235__F1; Blockade of the VEGF pathway with mAbs (Pathway Figure Optical Character Recognition, ))
GATA2, PRL, TRH, TSHB (PMC3077393__F8; GATA2 Mediates Thyrotropin-Releasing Hormone-Induced Transcriptional Activation of the Thyrotropin B Gene (Pathway Figure Optical Character Recognition, ))
BAD, EIF4E, PDK1 (PMC2698574__F9; The VACV- and CPXV-stimulated PI3K/Akt pathway of biological relevance in spontaneously immortalized A31 and MEF cells (Pathway Figure Optical Character Recognition, ))
C2, CA3, CAT (PMC2858667__F1; Endocannabinoids Differentially Modulate Synaptic Plasticity in Rat Hippocampal CA1 Pyramidal Neurons (Pathway Figure Optical Character Recognition, ))
IRF3, NOD2, TLR3, TLR4, TNF (PMC2792482__F3; Integration of lipid metabolic and inflammatory signaling in macrophages by LXRs (Pathway Figure Optical Character Recognition, ))
CYP24A1, CYP27A1, CYP27B1, CYP2R1 (PMC3013518__F1; Vitamin D3 biotransformation pathway (Pathway Figure Optical Character Recognition, ))
MTOR, TSC1, TSC2 (PMC3228224__F1; Pathways involved in mTOR signaling.Abbreviations: mTOR, mammalian target of rapamycin; PI3K, phosphoinositide 3-kinase; TSC, tuberous sclerosis.Adapted from: Kopelovich L, Fay JR, Sigman CC, Crowell JA (Pathway Figure Optical Character Recognition, ))
BLNK, BTK, LYN, SYK (PMC3083942__F3; Proposed model for Syk in mediating oxidative stress-induced calcium release (Pathway Figure Optical Character Recognition, ))
PAX4, PDX1, PROX1 (PMC3188749__F3; Simplified schematic presentation of the transcriptional hierarchy of essential factors and signaling pathways during endocrine specification of the pancreatic endoderm (Pathway Figure Optical Character Recognition, ))
IRF3, RELA, TBK1, TLR3, TLR4 (PMC3104927__F6; RHIM-dependent signaling (Pathway Figure Optical Character Recognition, ))
BEX2, EPHA2, GAL, ID2, MMP2, NODAL (PMC2999229__F1; Hypothetical model for the molecular signaling pathways of vasculogenic mimicry in tumors and anti-vasculogenic mimicry (VM) therapy strategies (Pathway Figure Optical Character Recognition, ))
JAK1, JAK2, STAT1 (PMC2910246__F8; Induction of indoleamine 2,3-dioxygenase by interferon-gamma in human lens epithelial cells: Apoptosis through the formation of 3-hydroxykynurenine (Pathway Figure Optical Character Recognition, ))
AGO3, DGCR8, DROSHA, RNASE3 (PMC2721689__F1; Structural and functional modules in RNA interference (Pathway Figure Optical Character Recognition, ))
ACE, FOSB, NGF, NGFR (PMC3174756__F6; CDK5 (A) and actin (B) signaling pathway in primary neurons (Pathway Figure Optical Character Recognition, ))
BCL10, CARD9, MYD88, SYK, TLR2, TLR4 (PMC2923990__F7; Model for C (Pathway Figure Optical Character Recognition, ))
